# ftl

Organism: Homo sapiens
Source: Harmonizome dataset GeneRIF Biological Term Annotations
Set type: biological term
Association: gene-biological term associations from literature-supported statements describing functions of genes
Measurement: association by literature curation

ferritin, light polypeptide. This gene encodes the light subunit of the ferritin protein. Ferritin is the major intracellular iron storage protein in prokaryotes and eukaryotes. It is composed of 24 subunits of the heavy and light ferritin chains. Variation in ferritin subunit composition may affect the rates of iron uptake and release in different tissues. A major function of ferritin is the storage of iron in a soluble and nontoxic state. Defects in this light chain ferritin gene are associated with several neurodegenerative diseases and hyperferritinemia-cataract syndrome. This gene has multiple pseudogenes. [provided by RefSeq, Jul 2008] (NCBI Entrez Gene Database, 2512)

Genes (10):
ACO1, FTH1, FTL, HAMP, HFE, HJV, PSENEN, SERPINB3, SLC40A1, TFR2
